Organism: Rattus norvegicus
Source: Gene Ontology annotations
Aspect: biological process
Evidence codes: IBA biological aspect of ancestor; IDA direct assay; IEA electronic annotation; ISO sequence orthology

Genes annotated directly (9):
- Pmm2 (phosphomannomutase 2): involved in, IBA
- Man2a1 (mannosidase, alpha, class 2A, member 1): involved in, IEA
- Gck (glucokinase): involved in, IDA PMID:7742312
- Man2b2 (mannosidase, alpha, class 2B, member 2): involved in, IDA PMID:8110182; IEA
- Man2a2 (mannosidase, alpha, class 2A, member 2): involved in, IEA
- Man2c1 (mannosidase, alpha, class 2C, member 1): involved in, IEA
- Pmm1 (phosphomannomutase 1): involved in, ISO
- Hk1 (hexokinase 1): involved in, IDA PMID:13211595
- Man2b1 (mannosidase, alpha, class 2B, member 1): acts upstream of or within, ISO | involved in, IEA

Further genes annotated to more specific terms (1):
Mpi

GO term: mannose metabolic process
The chemical reactions and pathways involving mannose, the aldohexose manno-hexose, the C-2 epimer of glucose. The D-(+)-form is widely distributed in mannans and hemicelluloses and is of major importance in the core oligosaccharide of N-linked oligosaccharides of glycoproteins.
Identifier: GO:0006013
Synonyms: mannose metabolism
Parent terms: is a hexose metabolic process
Child terms with annotated genes: mannose catabolic process (1)
